Relations of Homo sapiens EML1 in curated interaction databases, through Pathway Commons

EML1 interacts with AGR2 (BioGRID) [PMID 30575818]; CASP6 (IntAct) [PMID 32814053]; DCTN1 (IntAct/BioGRID) [PMID 26638075]; DCUN1D1 (IntAct/BioGRID) [PMID 21145461]; EML2 (BioGRID) [PMID 33961781]; EML4 (IntAct/BioGRID) [PMID 28514442, 33961781]; FBXO28 (IntAct/BioGRID) [PMID 28514442, 33961781]; FXR1 (IntAct/BioGRID) [PMID 21653829]; GRID1 (HPRD) [PMID 11829466]; GRID2 (HPRD) [PMID 11829466]; ISG20L2 (IntAct/BioGRID/HPRD) [PMID 16189514, 19060904]; KXD1 (BioGRID) [PMID 33961781]; LAMP2 (IntAct) [PMID 32814053]; MKRN2 (BioGRID) [PMID 32460013]; MTDH (BioGRID) [PMID 22199357]; NEK7 (IntAct) [PMID 26496610]; NEK9 (BioGRID) [PMID 33961781]; NUDC (IntAct/BioGRID) [PMID 25036637, 33961781]; PRPS2 (BioGRID) [PMID 33961781]; PTEN (IntAct/BioGRID) [PMID 21653829]; SMURF1 (BioGRID) [PMID 34662580]; STIP1 (IntAct) [PMID 32814053]; TRIM67 (BioGRID) [PMID 36215168]; TUBA1A (BioGRID) [PMID 25740311]; TUBA1B (BioGRID) [PMID 24706829].
EML1 interacts with TUBB (IntAct/BioGRID) [PMID 28514442, 33961781]; TUBB2A (IntAct/BioGRID) [PMID 26186194, 28514442, 33961781]; TUBB2B (IntAct/BioGRID) [PMID 26186194, 28514442, 33961781]; TUBB3 (IntAct/BioGRID) [PMID 24706829, 25740311, 28514442, 33961781]; UBE3A (IntAct/BioGRID) [PMID 21653829]; VIRMA (BioGRID) [PMID 29507755]; XPOT (BioGRID) [PMID 35831314].